lipoprotein particle receptor binding (GO:0070325)
Homo sapiens, miEAA, GO Annotations indirect mature

microRNAs (20):
- hsa-miR-4469
- hsa-miR-485-5p
- hsa-miR-1470
- hsa-miR-6784-3p
- hsa-miR-3162-3p
- hsa-miR-4667-3p
- hsa-miR-3620-3p
- hsa-miR-338-5p
- hsa-miR-6862-3p
- hsa-miR-128-3p
- hsa-miR-4790-3p
- hsa-miR-545-3p
- hsa-miR-138-5p
- hsa-miR-9-5p
- hsa-miR-205-5p
- hsa-miR-10a-5p
- hsa-miR-335-5p
- hsa-miR-4780
- hsa-miR-1-3p
- hsa-miR-6865-3p
